microRNA set: GO0000723 telomere maintenance
Species: Mus musculus
Database: miEAA, miRWalk GO mature

microRNAs (8):
mmu-miR-17-5p, mmu-miR-1a-3p, mmu-miR-324-3p, mmu-miR-26a-5p, mmu-miR-124-3p, mmu-miR-340-5p, mmu-miR-301b-3p, mmu-miR-7b-5p
